# PDPN

Organism: Homo sapiens
Source: miEAA, NPInter mature

microRNAs (22):
- hsa-miR-144-3p
- hsa-miR-155-3p
- hsa-miR-181c-3p
- hsa-miR-1827
- hsa-miR-197-3p
- hsa-miR-205-3p
- hsa-miR-2115-3p
- hsa-miR-302f
- hsa-miR-3122
- hsa-miR-377-3p
- hsa-miR-378a-3p
- hsa-miR-384
- hsa-miR-4291
- hsa-miR-4303
- hsa-miR-485-3p
- hsa-miR-489-3p
- hsa-miR-493-3p
- hsa-miR-510-5p
- hsa-miR-568
- hsa-miR-708-3p
- hsa-miR-922
- hsa-miR-92a-2-5p
